Structure: antennal segment 3 sense organ
Species: Drosophila melanogaster
Database: Alliance of Genome Resources curated wild-type expression
Description: Any sense organ (FBbt:00005155) that is part of some third segment of antenna (FBbt:00004515).
Identifier: FBbt:00004172
Parent terms: is a adult antennal sense organ; part of third segment of antenna
Child terms with annotated genes: trichoid sensillum of antennal segment 3 (17); basiconic sensillum of antennal segment 3 (34); coeloconic sensillum of antennal segment 3 (25); sacculus (15); intermediate sensillum of antennal segment 3 (7); chamber I of sacculus (4); chamber II of sacculus (7); chamber III of sacculus (3); sensillum of sacculus (8)

Genes expressed here (17):
- Cep164 (centrosomal protein 164): (pupal stage, in situ reporter) PMID:36669498; (adult stage, immunohistochemistry) PMID:36669498; 2 more
- Cep89 (Centrosomal protein 89kDa): (adult stage, in situ reporter) PMID:36669498; (pupal stage, immunohistochemistry) PMID:36669498; 2 more
- dsx (doublesex): (adult stage, in situ reporter) PMID:24991959
- Itpr (Inositol 1,4,5,-trisphosphate receptor): (adult stage, immunohistochemistry) PMID:7556937
- nan (nanchung): (adult stage, in situ reporter) PMID:17994098
- neur (neuralized): (P-stage, in situ reporter) PMID:11091078; (larval stage, in situ reporter) PMID:11091078
- Obp19a (Odorant-binding protein 19a): (adult stage, RNA in situ) PMID:27845621
- Obp19d (Odorant-binding protein 19d): (adult stage, in situ reporter) PMID:11456419
- Obp28a (Odorant-binding protein 28a): (adult stage, RNA in situ) PMID:27845621
- Obp59a (Odorant-binding protein 59a): (adult stage, RNA in situ) PMID:27845621
- Obp69a (Odorant-binding protein 69a): (adult stage, RNA in situ) PMID:27845621
- Obp83a (Odorant-binding protein 83a): (adult stage, RNA in situ) PMID:27845621
- Obp83b (Odorant-binding protein 83b): (adult stage, RNA in situ) PMID:27845621
- Obp84a (Odorant-binding protein 84a): (adult stage, RNA in situ) PMID:27845621
- Or83c (Odorant receptor 83c): (adult stage, in situ reporter) PMID:15247920
- Or88a (Odorant receptor 88a): (adult stage, in situ reporter) PMID:15247920
- twy (twitchy): (adult stage, immunohistochemistry) PMID:36669498; (pupal stage, immunohistochemistry) PMID:36669498; 2 more

Further genes annotated to more specific terms (60):
Ir75a, Alh, Ir40a, Or35a, ATP8B, Or98a, Or47a, lz, Ir8a, Os-C, Ir25a, Or67a, Ir68a, Ir92a, pros, Ir75c, Or49b, Or10a, Or22a, Gr63a, Or85b, Or59b, eys, Or22b, Or49a,
Ir21a, Ir76b, Amt, Ir76a, Or19a, Or19b, Ir31a, Or85a, Or69a, Or67b, a5, Or67c, Ir75d, Or33c, Or43a, lush, Ir64a, Or42b, Or47b, Ir93a, a10, Ir75b, sd, Or43b, Gr21a,
Or56a, Or23a, brv1, Ir84a, Osi8, Or65a, Or92a, Orco, Or82a, Or67d
